# autosomal dominant congenital deafness with onychodystrophy

Organism: Mus musculus
Source: Rat Genome Database disease ontology annotations
Evidence codes: IAGP association of genotype and phenotype; ISO sequence orthology

A syndrome that is characterized by autosomal dominant inheritance of congenital deafness and onychodystrophy and that has material basis in heterozygous mutation in the ATP6V1B2 gene on chromosome 8p21.

Genes annotated directly (1):
- Atp6v1b2 (ATPase, H+ transporting, lysosomal V1 subunit B2): IAGP from MouseDO; ISO from CTD; ISO from OMIM; 1 more

Identifier: DOID:0080720
Synonyms: AUTOSOMAL DOMINANT DEAFNESS - ONYCHODYSTROPHY SYNDROME; congenital deafness, and onychodystrophy, autosomal dominant; DDOD; DDOD syndrome
Parent terms: is a autosomal dominant disease; is a physical disorder; is a syndrome; is a Malformed Nails; is a Deafness; is a Tooth Abnormalities
